Gene list: hsa-miR-3689b
Species: Homo sapiens
Database: Harmonizome dataset TargetScan Predicted Nonconserved microRNA Targets
Link: http://www.targetscan.org/cgi-bin/targetscan/vert_70/targetscan.cgi?mirg=hsa-miR-3689b
Set type: microRNA
Association: target gene-microRNA associations predicted using nonconserved miRNA seed sequences
Measurement: association by computational motif search

Genes (254):
BTBD8 NDUFB6 NCKAP5 UBE2V2 DNAJC25 HGC6.3 SCYL3 ASCL3 ARMC10 AOX1 RAD17 MYO7A NETO1 ITM2B SP4 NDUFAF5 SECISBP2L DNASE2B ZIC1 PRKACB PRR27 CRLF3 PTCHD4 ITPRID2 EXOC5
RTL3 LOC730159 ERO1A RPL31 TENT5D AOC2 PPP1R21 CDH9 DCAF17 TCEAL8 TLR7 HSPA13 SIGLEC5 DTNA PTPRC PSMF1 PHTF2 RNF168 RBM41 HYDIN AKR1B15 TMEM8B TSHR TMEM150C TRIM55
RFC5 ATL1 EMC2 XRN1 ZNF215 AKR1B10 PRMT2 HPS3 TRIM5 ZNF185 KLHL36 ARSJ KIAA0319 CTCFL RGL2 NUBPL KCMF1 CABS1 GLRB PPP1R9A DSC3 COCH GCNT1 HYLS1 YIPF5
ROCK1 TRIP13 ZNF519 NANOS1 ZNF382 AREG SIK3 ADGRL4 MYH11 CENPF AGK E2F6 ZDHHC15 GORAB CYP3A4 PCBD1 LRFN5 TROAP HNRNPA0 THAP9 DCP2 EFHC2 COA5 ANKRD12 BNIP3
TMA16 SOX1 SH3GL3 CD163L1 COL4A4 KMO MUC17 TSBP1 GDAP1 ANKRD50 GINS3 PROS1 SLCO1C1 ZNF528 RUFY3 STATH AMDHD1 RSU1 ANGPTL3 AZIN1 ZNF649 UTP14C ZNF695 DELE1 COL17A1
FOXL2NB AQP4 ATXN7 RAD54B ARL13A BRIX1 CFTR MOCS3 COQ10B SPATA12 TGFA ZNF813 TBC1D2B OTOGL SLC9D1 PLCB4 TMEM192 CELF2 RALA DZIP3 FFAR4 SPTB SCUBE3 ESCO2 NGEF
RNF180 XRRA1 ZNF677 MMUT LHFPL5 KLHL4 KRTAP1-1 PCDHA1 ZNF783 SIGMAR1 WFDC5 B3GNT5 DTWD1 L3HYPDH LPCAT2 PLAC8 RPAIN GALNT4 SMG7 WNT5A VASH2 CUTC PCLO LONRF1 ALPK1
HTRA4 OAS3 F2RL2 ZNF397 ZNF181 DSG2 REPS2 POC1B-GALNT4 AKAP9 MTHFD2L GTF3C3 ABITRAM MEGF10 PIGB GMNC ATP2A2 CHN1 ELK3 PHF20L1 NAIF1 ANK3 RASSF6 CDC14A RPUSD4 NIPBL
AP4E1 BDP1 UGDH PPM1A HUNK ATP6V1G1 URGCP SLC43A3 CARD8 TSPYL1 ZNF587B SUZ12 PSMA8 HDAC9 DENND5B CCNE2 SPINDOC TCOF1 UBE4A SLC17A5 SCO1 IL10RB GPR85 ARMCX3 ALDH2
FAM3C GLRA2 OSBPL3 OSMR NMUR1 PIWIL2 PDE4D FCF1 NALCN MICAL3 SLC66A1LP GLYAT DNM3 FCRL2 CCN4 BLOC1S6 ORC2 RBL1 A1CF ADI1 NRG1 CLEC2D SPAG1 TRHDE TRNT1
ARL5B CYB5R4 LRATD2 SOX7
